Organism: Canis lupus familiaris
Source: Gene Ontology annotations
Aspect: biological process
Evidence codes: IEA electronic annotation

Genes annotated directly (1):
- MYOCD (myocardin): involved in, IEA

Further genes annotated to more specific terms (3):
EPHB1, MSTN, SIX4

GO term: negative regulation of skeletal muscle cell differentiation
Any process that stops, prevents or reduces the frequency, rate or extent of skeletal muscle cell differentiation.
Identifier: GO:2001015
Parent terms: is a negative regulation of cell differentiation; is a regulation of skeletal muscle cell differentiation
Regulates: negatively regulates skeletal muscle cell differentiation
Child terms with annotated genes: negative regulation of satellite cell differentiation (3)
